Organism: Homo sapiens
Source: Rat Genome Database disease ontology annotations
Evidence codes: EXP inferred from experiment; IAGP association of genotype and phenotype

Genes annotated directly (2):
- KCNN4 (potassium calcium-activated channel subfamily N member 4): EXP from CTD
- PIEZO1 (piezo type mechanosensitive ion channel component 1 (Er blood group)): IAGP from ClinVar

Disease: dehydrated hereditary stomatocytosis
A hemolytic anemia characterized by altered intracellular cation content and cellular dehydration of erythocytes resulting in increased mean corpuscular hemoglobin concentrations and altered cell shapes.
Identifier: DOID:0111575
Synonyms: desiccytosis gardos; DHS; hereditary desiccytosis; hereditary xerocytosis; xerocytosis gardos
Parent terms: is a congenital hemolytic anemia
Child terms with annotated genes: dehydrated hereditary stomatocytosis 1 (1); dehydrated hereditary stomatocytosis 2 (1)
